Gene set: myeloid leukocyte migration
Species: Homo sapiens
Database: Harmonizome dataset GO Biological Process Annotations 2015
Description: The movement of a myeloid leukocyte within or between different tissues and organs of the body. (Gene Ontology, GO_0097529)
Link: http://amigo.geneontology.org/amigo/term/GO:0097529
Set type: biological process

Genes (76):
RPS19 EDN3 CXADR PIK3CD FCER1G CCL7 SPP1 S100A12 SFTPD IL1B ITGA9 CSF3R TREM1 CXCL8 CCL13 TNFSF11 NUP85 CX3CL1 ITGB2 CCL3 HRH1 JAGN1 PDE4D SYK AZU1
VAV3 CCL19 TNFRSF11A PDE4B PIP5K1C CXCL3 PDGFB C5AR1 CX3CR1 VAV1 SCG2 EDNRB XCL1 PLA2G1B CALCA RAC1 JAML S100A9 CCL11 ADGRE2 PRKCA TGFB2 ARHGEF5 IFNG CHGA
CCL23 EPX GBF1 PTPRO CCL24 FLT1 IL6 PIK3CG KIT ITGA1 EDN2 NCKAP1L LGALS3 UMOD CCL2 CKLF CCL5 S100A8 IL6R PREX1 MYO9B SAA1 ITGAM CCR7 CXCR2
EDN1
